# 11-beta-hydroxysteroid dehydrogenase (NADP+) activity

Organism: Xenopus tropicalis
Source: Gene Ontology annotations
Aspect: molecular function
Evidence codes: IBA biological aspect of ancestor; IEA electronic annotation

Catalysis of the reaction: an 11-beta-hydroxysteroid + NADP+ = an 11-oxosteroid + NADPH + H+.

Genes annotated directly (1):
- hsd11b1 (hydroxysteroid (11-beta) dehydrogenase 1): enables, IEA; IBA

Further genes annotated to more specific terms (1):
- hsd11b1l (hydroxysteroid (11-beta) dehydrogenase 1-like)

Identifier: GO:0070524
Parent terms: is a steroid dehydrogenase activity, acting on the CH-OH group of donors, NAD or NADP as acceptor
Child terms with annotated genes: cortisol dehydrogenase (NADP+) activity (1)
